# increased circulating type I collagen C-terminal telopeptide level

Organism: Mus musculus
Source: Mouse Genome Informatics, Mammalian Phenotype annotations of single-gene genotypes

greater than the normal amount of type I collagen C-terminal telopeptide (CTX) in the blood circulation; beta-CTX is released into the bloodstream during bone resorption and serves as a specific marker for the degradation of mature type I collagen; elevated serum levels of beta-CTX indicate increased bone resorption

Genes whose perturbation gives this phenotype (5):
- Gnptab (N-acetylglucosamine-1-phosphate transferase, alpha and beta subunits): Gnptab<tm1Kkol>/Gnptab<tm1Kkol> PMID:24127423
- Ciita (class II transactivator): Ciita<tm1Wrth>/Ciita<tm1Wrth> PMID:24038328
- Mchr1 (melanin-concentrating hormone receptor 1): Mchr1<tm1Ohl>/Mchr1<tm1Ohl> PMID:15147966
- Itln1 (intelectin 1 (galactofuranose binding)): Itln1<em1Cya>/Itln1<em1Cya> PMID:29619269
- Notch2 (notch 2): Notch2<tm1.1Hhtg>/Notch2<+> PMID:28856714

Identifier: MP:0031074
Synonyms: elevated circulating type I collagen C-terminal telopeptide level
Parent terms: is a increased circulating protein level; is a abnormal circulating type I collagen C-terminal telopeptide level
